Organism: Homo sapiens
Source: miEAA, NPInter mature

microRNAs (14):
- hsa-miR-1200
- hsa-miR-1229-3p
- hsa-miR-149-3p
- hsa-miR-197-3p
- hsa-miR-2053
- hsa-miR-25-3p
- hsa-miR-26a-1-3p
- hsa-miR-425-3p
- hsa-miR-4254
- hsa-miR-4268
- hsa-miR-518c-3p
- hsa-miR-582-3p
- hsa-miR-642a-5p
- hsa-miR-877-3p

microRNA set: CTNNBL1
